# ZSCAN18 (zinc finger and SCAN domain containing 18)

Organism: Homo sapiens
Source: ChEA3 tissue library, fibroblast
Content: genes co-expressed with the factor in samples of this tissue

Co-expressed genes (300):
ZNF219, DYNLL1P7, RP11-648O15.1, CELP, RP11-367G18.2, RPL21P66, RGS22, TCEAL3, IPO7P2, SPATS2, PBX1, RP11-23E10.4, BTBD10P1, CTD-3214H19.12, PPEF1, USP48, ARHGEF15, PTGR2, FAM153CP, GRIK4, RPL21P67, RPS15AP11, INSYN1, CTD-2550O8.5, RP11-203F10.6,
LMTK3, ANKRD11, NUFIP1P1, HACE1, RNF157, GLB1L3, HVCN1, IZUMO1, SLC4A8, LRWD1, AC073065.3, THAP3, GIGYF2, CTC-539A10.7, FADS6, IRAK1BP1, RPL21P126, FUBP3, GAS7, RWDD4P1, RCL1, CFAP184, CTD-2090I13.3, DTX3, IZUMO2,
RPL21P42, AGBL1, SCAMP5, KIAA0513, KBTBD11, SLC22A17, FAM171A2, TMCC1, CRY2, KCNJ16, TRAPPC12, SBF1, CLCN4, GPR160, BRSK1, HR, DCLK1, ADGRB2, MAP3K10, C12orf43, PSG9, FKBP8, NACC2, ATF4P3, STK11,
APBB1, DUSP26, IGFBP2, BRINP1, KIF5C, ADGRL1, PLEKHH3, C5AR2, CA11, KIF1A, PITPNM1, AKAP8L, IRF2BP1, SCIMP, ASCL5, TTBK1, DNAJC5, KRTAP5-2, KIAA0319L, NBL1, CYFIP2, GTPBP1, ZNF350, SPTAN1, SLC23A2,
EIF2AK2, SLC12A9, PCSK1N, ZNF727, FAM131B, CTC-425K20.1, LRP3, ATP6V0A1, PODXL2, LRRC4B, ZNF316, EXOC4, SREK1IP1, TRIL, FOXK1, SBF2, GOLGA2P7, DAND5, CNTN1, ATRNL1, PIP5K1C, ATP9A, EHMT2, NRSN1, TIMM23B,
NCDN, FLYWCH1, KDM5B, FOXO3, SYK, SAMD10, LSM14B, SH3BP5, PKN1, SMARCC2, ZFTRAF1, EEF1A2, ZNF331, DLX1, USP9YP3, RIMBP2, PAFAH1B3, OLAH, ANK2, FTCD, ITM2A, LPIN2, FAT3, RRM2B, ZNF329,
UBC, SIN3B, CYP26A1, SEPTIN3, DHRS2, HERC1, FHIT, NRXN2, RFX4, PPP1R37, DUSP8, LRP1B, SNAP25, RP11-535M15.2, ACBD7, KIDINS220, NAP1L2, PI4KAP1, ZNF98, DDX24, TAF6, CLIC4P1, RRAGD, CTB-50L17.10, LONP1,
DOCK3, LMTK2, PCDHAC1, ZNF490, FMC1, CCDC180, FUT9, CALM2P3, SYT11, BCL2L1, AP3D1, MIB2, APLP1, KIFC2, EVI5L, SNN, ZBTB4, MYT1L, NBEA, SDK2, BBC3, NPY6RP, COL25A1, RP11-804M7.1, CAPN6,
MMP24OS, TMEM259, PIK3R1, EFNA3, ZNF616, TUBB2BP1, SNRNP70, WBP2, MATR3, PRSS12, THRA, ZNF274, KRT18P16, HNRNPA3P14, RPS4XP6, DIDO1, TBCEL, RALGAPA1, BCHE, NCAM2, MPDZ, PTPRS, H1-2, PPM1L, ABCD1,
RPS3AP52, OGFR, HDAC5, RP11-21I4.2, ARVCF, OBSL1, HECTD4, MSH6, NSUN5P1, PACS2, OGDHL, DLX2, RARB, ATP8A1, ALPG, FBXW11, CPNE4, WRNIP1, ADGRB3, SCRT1, RAB6B, TARM1, PALM, SYP, KRTAP5-1,
SH3GLB2, ZDHHC24, ZNF723, KDM5C, PSD, DZIP3, RP11-492M23.2, NCOA1, THSD7A, GIGYF1, EIF2S3B, RP11-84H6.1, STRN4, UBBP4, AC098817.5, ZNF8, GTF3C1, HNRNPA1P32, PPFIA3, SPG11, FBXL19, HLF, NKX2-1, SNAP91, ITPR1,
PRKAA2, DPH1, VPS11, PCLO, DHRS3, CPE, TLE2, BMF, VHL, RPL5P12, OLFM3, ZNF91, GASK1B, SPTBN1, SELENBP1, GSR, CACNA1I, AC004953.1, ADD1, SLC4A10, C19orf44, DYNC1I1, KDM4B, BCR, ENHO
